Organism: Homo sapiens
Source: ChEA3 tissue library, heart
Content: genes co-expressed with the factor in samples of this tissue

Co-expressed genes (299):
COL1A1, CCN2, TPST1, MICAL2, GSDME, EDIL3, ADM2, TPM4, GALNT10, GARS1, UCHL1, FRMD6, TOR1A, EXT1, SPARC, PXDN, HSF2BP, CARS1, MMP14, CLIP3, GBA1LP, ARF4, FN1, S100A11, KRT7,
DDAH1, GBA1, CTPS1, MMP2, LIMA1, SLC7A5, KRT87P, DEPDC7, GPX8, CD200, ACTN1, RP11-420L9.2, DIAPH3, MEGF6, SEPTIN11, CDC42EP1, ACTN4, RAB36, ENC1, BGN, SPRED3, APMAP, COL4A2, CFAP300, PKD2,
RP11-295K3.1, TCTN3, EXT2, OCRL, RPN2, ANXA2, ANXA5, CCDC80, RNF41, SPATA9, MPZL1, TNFRSF10B, TAGLN, ALDH1L2, CNN2, KRT86, COL1A2, BTBD19, ZFP69B, EVA1A, MOV10L1, B4GALT1, CDH11, SPOCK1, XPOT,
COL8A1, EDA2R, PPP1R18, LAMP1, CDK15, SLC39A6, TRAF5, MRC2, RAI14, PRAG1, CREB3L1, SH3BGRL3, ZNF425, MTX1LP, INHBA, CNOT6LP1, KCTD16, ADAM12, BACE1, RP5-874C20.7, MYH10, SESN2, TMEM268, WNK4, SLC31A1,
SDC1, DUSP14, MTHFD2, ELF4, DCBLD1, LIMK2, LRP10, PCK2, DNAJC22, TPBG, CALD1, AC234582.1, ITGA3, LTBP2, TULP3, SLC7A11, FANK1, IFITM10, CDKN2B, YARS1, CTAGE1, MUC1, CTD-3199J23.6, CDH4, AMOTL2,
PRKCA, TRAM2, PAWR, GTF2H1, ITGB1, C11orf24, RUSC2, FSTL1, TNFRSF10D, RECK, LINC00933, UBE2Z, ATP10D, TES, PPME1, SUSD1, TIGAR, CAP1, ANKRD13A, ULBP1, IKBIP, XPO6, SH3RF1, C1orf198, SYNC,
ITGA11, COL4A1, DCTD, TWF1, THBS1, PDLIM2, EPS8L2, LANCL2, MYH9, TRPA1, SPATA31H1, PRPS1, RP11-686D22.3, CBLN3, VASN, RTN4, PLAC8L1, PRAF2, KCTD8, NDST1, NABP1, DAP, AFAP1, NIPA2, SLC35B3,
ADAMTS12, ELOVL1, TXNRD1, PODNL1, TIMP2, PLXNA3, KRT81, RAP1GDS1, CNTNAP1, SEC61A1, MLC1, ANTXR1, RP1-199J3.5, AMIGO2, KIRREL1, MTHFD1L, DDB2, OXTR, TOB2P1, CNN3, ASPDH, QSOX1, CTAGE15, DDR2, FAM167A,
SEC24D, ASPHD1, PLK3, ITGBL1, FKBP10, PDIA3, TMEM14A, ALG1L13P, DAW1, ESYT1, SLFNL1, FZD6, DNAI3, MEX3B, SLC29A3, ABHD17C, NRBF2, PLOD3, SLC22A23, FAP, SLC36A1, MFAP5, SHBG, DNAAF8, SEL1L3,
SLC25A43, SERPINE2, LOXL2, ITGB1P1, LASP1, CLBA1, PLXNB2, RNF182, CCN1, CLSTN1, STAT1, C6orf58, FCHSD1, CMKLR2, SARS1, CH507-236L23.2, CH507-338C24.2, MYO1D, HEG1, MARVELD1, DEGS1, TRIM46, CERCAM, BZW1P2, TAF7L,
PIGV, SLC1A5, DNASE2, CYP24A1, CKAP4, APCDD1L, YIPF5, TMED3, PCDH10, SEMA4F, ZNF561, ACTA2, EFEMP2, NNMT, GALNT2, ABHD4, TSHZ3, CCIN, STT3A, GLS, RP11-48O20.5, SCRN1, ITGB5, PSAT1, TRIB3,
TIMM8AP1, CNST, CALU, HHIPL1, GGN, ZYX, FSCN2, ADCY7, ALG1L6P, SERPINE1, POGLUT2, RABIF, FMN2, P4HB, DPP4, SIM2, CROT, PRSS23, DIPK1A, ARHGEF34P, RPL29P19, PLOD1, FOXF2, IGFBP3

Transcription factor: ZNF804A (zinc finger protein 804A)
